Phenotype: Peromelia
Species: Homo sapiens
Database: Human Phenotype Ontology gene annotations
Description: The distal parts of the limbs are missing leading to a stump formation.
Identifier: HP:0009828
Parent terms: is a Aplasia/hypoplasia of the extremities
Child terms with annotated genes: Upper limb peromelia (1); Lower limb peromelia (1)

Genes with this phenotype in their diseases (1):
- LMBR1 (limb development membrane protein 1): acheiropody (OMIM:200500, very frequent)

Further genes annotated to more specific terms (1):
- CDH11 (cadherin 11)
